Organism: Homo sapiens
Source: Harmonizome dataset Pathway Commons Protein-Protein Interactions
Set type: interacting protein
Association: protein-protein associations from low-throughput or high-throughput protein-protein interaction data
Measurement: association by data aggregation

Genes (10):
- ADRB2 (adrenoceptor beta 2)
- APP (amyloid beta precursor protein)
- GNA11 (G protein subunit alpha 11)
- GNA14 (G protein subunit alpha 14)
- GNA15 (G protein subunit alpha 15)
- GNAI1 (G protein subunit alpha i1)
- GNAI2 (G protein subunit alpha i2)
- GNAI3 (G protein subunit alpha i3)
- GNAO1 (G protein subunit alpha o1)
- GNAQ (G protein subunit alpha q)

Gene set: RGS5
regulator of G-protein signaling 5. This gene encodes a member of the regulators of G protein signaling (RGS) family. The RGS proteins are signal transduction molecules which are involved in the regulation of heterotrimeric G proteins by acting as GTPase activators. This gene is a hypoxia-inducible factor-1 dependent, hypoxia-induced gene which is involved in the induction of endothelial apoptosis. This gene is also one of three genes on chromosome 1q contributing to elevated blood pressure. Alternatively spliced transcript variants have been identified. [provided by RefSeq, Dec 2011] (NCBI Entrez Gene Database, 8490)
Link: http://www.ncbi.nlm.nih.gov/gene/8490
